Organism: Saccharomyces cerevisiae S288C
Source: Saccharomyces Genome Database phenotype annotations

Genes whose perturbation gives this phenotype (2):
- RIM15 (protein kinase RIM15): null, classical genetics, more rapid fermentation during later stages PMID:23757382
- MSN2 (stress-responsive transcriptional activator MSN2): null, classical genetics, more rapid fermentation during later stages PMID:23757382

Phenotype: fermentative growth: increased rate (molasses)
Parent terms: is a fermentative growth: increased rate
